GO term: growth cone
Species: Sus scrofa
Database: Gene Ontology annotations
Description: The migrating motile tip of a growing neuron projection, where actin accumulates, and the actin cytoskeleton is the most dynamic.
Identifier: GO:0030426
Parent terms: is a site of polarized growth; part of distal axon
Child terms with annotated genes: growth cone membrane (5); dendritic growth cone (1); axonal growth cone (9)
Aspect: cellular component
Evidence codes: IBA biological aspect of ancestor; IEA electronic annotation; ISS sequence or structural similarity

Genes annotated directly (7):
- ANG (angiogenin): located in, ISS
- CBARP (CACN subunit beta associated regulatory protein): colocalizes with, IEA
- CD2AP (CD2 associated protein): is active in, IEA
- CDK5R1 (cyclin dependent kinase 5 regulatory subunit 1): is active in, IBA
- CDK5R2 (cyclin dependent kinase 5 regulatory subunit 2): is active in, IBA
- FKBP15 (FKBP prolyl isomerase family member 15): is active in, IBA
- STMN2 (stathmin 2): is active in, IBA | located in, IEA

Genes annotated directly: located in, IEA (53):
FMR1, EPS8, LRIG2, TENM2, MAP3K12, OTX2, WHRN, CRTAC1, TWF2, CIB4, MAPK8IP3, LRRK2, SETX, PCDHGB1, CNR1, TUBB3, ZPR1, MYO9A, ELAVL4, ABITRAM, DSCAM, CIB1, ZNF804A, DBN1, APP,
EXOC3, NDRG2, RTN4R, NRSN1, DPYSL3, CIB3, KIF21A, KIF21B, PTPRF, WDR47, DVL1, LRRTM1, NGFR, L1CAM, INPP5J, RASGRF1, SYAP1, IGF2BP1, SHTN1, CFL1, RAC3, EXOC8, SNCA, SIRT2, PSEN1,
USP9X, FRMD7, PALLD

Further genes annotated to more specific terms (9):
- ZFYVE27 (zinc finger FYVE-type containing 27)
- TAOK2 (TAO kinase 2)
- GPM6A (glycoprotein M6A)
- EXOC7 (exocyst complex component 7)
- SCN11A (sodium voltage-gated channel alpha subunit 11)
- GAP43 (growth associated protein 43)
- FLRT3 (fibronectin leucine rich transmembrane protein 3)
- KIF5C (kinesin family member 5C)
- LAMP5 (lysosomal associated membrane protein family member 5)
